# GO0051276 chromosome organization

Organism: Rattus norvegicus
Source: miEAA, miRWalk GO mature

microRNAs (7):
rno-miR-30e-5p, rno-let-7a-5p, rno-miR-30d-5p, rno-miR-30a-5p, rno-miR-30c-5p, rno-miR-18a-5p, rno-miR-30b-5p
